Organism: Homo sapiens
Source: singleCellBase
Tissue: Skin

Markers, PMID 29080679 (1):
- PMEL (premelanosome protein)

Markers, PMID 30355494 (3):
MLA, PMEL, TYRP1

Markers, PMID 31010835 (1):
PMEL

Markers, PMID 31359002 (2):
- MLANA (melan-A)
- PMEL (premelanosome protein)

Markers, PMID 31836271 (25):
APOE, BCAN, CAPN3, CD59, CDC42EP3, CYB561A3, DCT, FRZB, GMPR, GPNMB, MCOLN3, MFSD12, MITF, MLANA, NSG1, PCSK2, PHACTR1, PLP1, PMEL, QPCT, RAB32, SNCA, TRPM1, TYR, TYRP1

Markers, PMID 32035984 (1):
MLANA

Markers, PMID 32327715 (4):
- DCT (dopachrome tautomerase)
- MLANA (melan-A)
- PMEL (premelanosome protein)
- PRSS1 (serine protease 1)

Markers, PMID 32438399 (1):
- PMEL (premelanosome protein)

Markers, PMID 33238152 (2):
- DCT (dopachrome tautomerase)
- TYR (tyrosinase)

Cell type: Melanocytes, Skin
Papers: SFRP2/DPP4 and FMO1/LSP1 Define Major Fibroblast Populations in Human Skin | Transcriptional Programming of Normal and Inflamed Human Epidermis at Single-Cell Resolution | Single-Cell Lymphocyte Heterogeneity in Advanced Cutaneous T-cell Lymphoma Skin Tumors | Clonal replacement of tumor-specific T cells following PD-1 blockade | Transcriptome landscape of myeloid cells in Human skin reveals diversity, rare populations and putative DC progenitors
